Organism: Homo sapiens
Source: Harmonizome dataset DisGeNET Gene-Phenotype Associations
Set type: phenotype
Association: gene-phenotype associations curated from genetic association studies
Measurement: genetic association by data aggregation from genome-wide association and other genetic association studies

Genes (260):
AAAS, AARS1, ABCA7, ACTL6B, ADAR, ADCY5, ADRA2B, ADSL, AFG3L2, AMT, ANO3, AP3B2, AP5Z1, APOE, APP, ARV1, ARX, ASAH1, ATAD1, ATM, ATN1, ATP13A2, ATP1A3, ATP6V1A, ATXN2,
BRCA2, BSCL2, C9orf72, CACNA1A, CACNA1B, CACNA1E, CAMK2A, CARS2, CASK, CCDC88A, CDKL5, CERS1, CHD2, CHMP2B, CIZ1, CLCN4, CLN3, CLN5, CLN6, CLN8, CLPB, CLTC, CNKSR2, CNPY3, CNTN2,
CNTNAP2, COG8, COQ8A, CPLX1, CSTB, CTNND2, CTSF, CUX2, CYFIP2, CYP27A1, CYP2C19, CYP2D6, DAB1, DCX, DDC, DENND5A, DHDDS, DHFR, DNAJC5, DNAJC6, DNM1, EEF1A2, EFHC1, EPM2A, FARS2,
FBXO7, FGF12, FLAD1, FOXRED1, FRRS1L, GABRB2, GABRB3, GABRG2, GAMT, GBA1, GCH1, GCSH, GLDC, GLRA1, GLRB, GLRX5, GLYCTK, GNAO1, GNAQ, GOSR2, GPHN, GRIA3, GRIN1, GRIN2A, GRIN2B,
GRIN2D, GUF1, HCN1, HIBCH, HLA-DQB1, HMGCL, HTT, IL10, IL6, IRF2BPL, ISYNA1, KCNA1, KCNA2, KCNB1, KCNC1, KCNC3, KCND3, KCNQ2, KCNQ3, KCTD17, KIF1B, KIF5A, LEP, LIAS, LMNB2,
LY6E, MAPK10, MAPT, MARCHF6, MECP2, MECR, MFSD8, MRE11, MT-ATP6, MTHFS, MTPAP, NAGA, NDUFAF3, NDUFV1, NECAP1, NEU1, NEUROD2, NFASC, NGLY1, NHLRC1, NKX2-1, NOL3, NTRK2, NUP214, NUP62,
NUS1, PARS2, PGAP2, PGAP3, PHACTR1, PIGA, PIGL, PIGO, PIGP, PIGQ, PIGV, PIGW, PIGY, PIK3C2A, PLA2G6, PLCB1, PLPBP, PNKP, PNPO, PODXL, POLG, POLR1C, POMGNT1, PPP3CA, PPT1,
PRDM8, PRICKLE1, PRKCG, PRKRA, PRNP, PRRT2, PSAP, PSAT1, PSEN1, PSEN2, PTS, PURA, QDPR, RASA2, REM1, RFT1, RMND1, RORB, SAMD12, SC5D, SCARB2, SCN1A, SCN2A, SCN3A, SCN8A,
SDHA, SDHAF1, SDHD, SERPINI1, SETX, SGCE, SIK1, SLC13A5, SLC1A2, SLC25A22, SLC25A46, SLC27A4, SLC2A1, SLC52A2, SLC52A3, SLC6A1, SLC6A5, SLC7A10, SMS, SNCA, SORL1, SPTAN1, ST20-MTHFS, ST3GAL3, ST3GAL5,
STAMBP, STXBP1, SYNGAP1, SYNJ1, SZT2, TAF1, TBC1D24, TBP, TCF20, TCN2, TH, TMEM231, TMEM240, TOE1, TOMM40, TOR1A, TPO, TPP1, TRAK1, TRAPPC12, TREM2, TRIM8, TSEN54, TSPYL1, TWNK,
TYROBP, UBA5, UCN, USP7, VPS13D, WWOX, XPA, YWHAG, ZBTB38, ZNHIT3

Set: Myoclonus
Very brief, involuntary random muscular contractions occurring at rest, in response to sensory stimuli, or accompanying voluntary movements. (Human Phenotype Ontology, HP_0001336)
Link: https://www.disgenet.org/browser/0/1/0/C0585540
